# Reduced delayed hypersensitivity

Organism: Homo sapiens
Source: Human Phenotype Ontology gene annotations

Decreased ability to react to a delayed hypersensitivity skin test.

Genes with this phenotype in their diseases (6):
- CASP10 (caspase 10): autoimmune lymphoproliferative syndrome type 2A (OMIM:603909)
- FAS (Fas cell surface death receptor): autoimmune lymphoproliferative syndrome type 1 (OMIM:601859)
- FOXN1 (forkhead box N1): Nezelof syndrome (OMIM:242700)
- NSMCE3 (NSE3 component of SMC5/6 complex): lung disease, immunodeficiency, and chromosome breakage syndrome; (OMIM:617241, 3/3)
- FASLG (Fas ligand): autoimmune lymphoproliferative syndrome type 1 (OMIM:601859)
- RAB27A (RAB27A, member RAS oncogene family): Griscelli syndrome type 2 (OMIM:607624)

Identifier: HP:0002972
Synonyms: Decreased reactivity to skin test antigens; Deficiency of delayed skin hypersensitivity; Impaired delayed hypersensitivity
Parent terms: is a Abnormal delayed hypersensitivity skin test
